Organism: Homo sapiens
Source: miEAA, NPInter mature

microRNAs (9):
- hsa-miR-744-3p
- hsa-miR-3065-3p
- hsa-miR-1909-3p
- hsa-miR-574-3p
- hsa-miR-3199
- hsa-miR-657
- hsa-miR-329-3p
- hsa-miR-663a
- hsa-miR-1908-5p

microRNA set: IL32
